GO0019201 nucleotide kinase activity
Mus musculus, miEAA, miRWalk GO mature

microRNAs (5):
- mmu-miR-15a-5p
- mmu-miR-181b-5p
- mmu-miR-7b-5p
- mmu-miR-9-5p
- mmu-miR-223-3p
